# CXCR4

Organism: Homo sapiens
Source: Institute of Bioinformatics, Enrichment Map gene sets

Genes (69):
RPS6KB1, LIMK1, MAP2K3, ATF1, PTPN11, VCAM1, CCR5, RAC1, RPS6, PXN, CXCL12, YWHAB, STAT4, STAT2, CXCR4, LCP2, EGFR, VAV2, STAT3, ACKR3, USP14, CBL, WAS, STAT1, NFKB1,
STAT5B, MAP2K2, GNA13, BAD, IKBKB, LYN, MAP2K1, FOXO3, CFL1, SRC, CREB1, PTK2B, ITK, CRK, NCK1, FYN, PTPN6, JAK3, RELA, RPS6KA2, RHOA, MAPK1, SDC4, ZAP70, MAPK3,
PIK3R2, GNAI1, VAV1, TFF2, DOK1, LCK, PTPRC, PLCG2, INPP5D, NFKBIA, CHUK, CRKL, FYB1, ESR2, GSK3B, PIK3R1, PLCG1, HSPA8, ARRB2
